# meiotic spindle organization

Organism: Homo sapiens
Source: Harmonizome dataset GO Biological Process Annotations 2015
Set type: biological process

A process that is carried out at the cellular level which results in the assembly, arrangement of constituent parts, or disassembly of the microtubule spindle during a meiotic cell cycle. (Gene Ontology, GO_0000212)

Genes (7):
ASPM AURKA ESPL1 FBXO5 MOS MYH9 TUBG1

Link: http://amigo.geneontology.org/amigo/term/GO:0000212
